MSGN1 (mesogenin 1)
Homo sapiens, ChEA3 tissue library, colon

Content: genes co-expressed with the factor in samples of this tissue

Co-expressed genes (300):
RAB9AP4, XKRYP6, CDY17P, RP11-90P16.1, RP11-2G1.2, PPIAP17, RP11-332G1.1, AC007322.1, OFD1P11Y, RP11-216N14.10, OR2J1, CDY2B, CTD-2535P7.1, ZCCHC13, CDY2A, RAB9AP2, OR9R1P, RP11-345P4.11, CDY1, PUDPP3, OFD1P5Y, BIRC8, OR4G3P, YBX1P9, RP11-294C11.7,
RP11-554D14.5, RP11-1K3.1, OR56A7P, CTD-2535P7.2, RP5-1068H6.1, RP11-66C24.1, RP11-692E14.1, KYNUP3, OR1N1, CICP13, PGAM4P1, PRAMEF27, GALP, TRIM60P13, OR9G2P, KRT18P49, RP11-349A22.2, RP11-758I14.2, SRGNP1, SSMEM1, YR211F11.2, RP11-242C24.3, RP11-459D20.1, GOLGA6L11P, RP11-569D9.5,
RPL12P36, RP11-502M1.1, CTD-2183H9.7, MGAT2P1, AADACL4, RP11-54J7.2, OR10Q1, LCE3D, ADAM24P, IQCF2, AC127383.1, CDY22P, CTD-2311A18.1, ZNF886P, TMPOP1, CDX4, OSBPL9P4, KRTAP1-4, MAGEB4, GAPDHP17, RARRES2P5, RP11-108M12.2, TSPY11P, AC002523.1, ELOCP30,
IGLVIV-59, HNRNPA1P63, OR4B1, FAM197Y7, RP11-790J24.2, RP11-640I15.2, MTCO2P4, CYP2A13, RP11-606P2.1, RP11-513D4.1, MSRB1P1, MTND2P19, RP11-499P1.1, RP11-216P16.7, OR5W2, XXBAC-B33L19.15, RP11-504E21.1, NTF6G, RP11-666A1.7, OR8G7P, RP11-775E10.1, CDY7P, KRTAP3-4P, MOGAT1, RP11-58H15.3,
CICP1, RP11-448N11.1, SNX33P1, SYF2P1, RP11-348A7.1, OFD1P13Y, KRTAP16-1, RP11-81B23.1, RP11-746P2.6, MTCYBP27, HTR3D, OR1E1, KRTAP4-8, RP11-115A14.1, RP11-266L9.3, OR5W1P, PGAM1P9, RP11-751L19.1, UBTFL2, SMARCE1P7, OR9A2, RP11-30P21.2, RP11-213G2.5, SFTA3, TEX13A,
ADIG, AF238380.8, RP11-211A18.2, AGGF1P8, RP11-244B22.7, OR5A1, KRTAP3-3, OR1F12P, OR11H12, OR6U2P, MTND5P22, CTC-479C5.6, OFD1P18Y, TTC39DP, IL3, OR13C3, GHRHR, CDY1B, OR6C6, OR10J4, FABP5P13, OR8J3, TBL1YP1, ODF4, OR3A3,
RFPL3, RP11-715F10.6, IFNWP9, RP11-498E11.2, ZSWIM5P2, PRNT, AC006366.3, CTD-2144E22.11, WBP2P1, RP1-290I10.2, RP11-115D7.3, KCNJ18, GNAI2P2, ARL5AP1, LRRC37A12P, OR10J5, GM2AP1, XXBAC-BPG111L9.8, RP11-345K9.3, MTND4P1, OR2W1, FAM149B1P1, MTCO1P52, CTB-14A14.1, RP11-552E4.2,
CDRT15P5, VN1R31P, RP13-395E19.4, OFD1P10Y, FOXN4, CTXN3, OR4D5, OR7H2P, RNASEH1P2, OR4G11P, OR4F4, RP11-332P22.2, RP11-703P11.1, CENPUP1, CDY18P, SERPINA13P, DPRXP5, RP11-551G24.3, MTND5P17, OFD1P4Y, RP11-404G16.2, GOLGA8T, OR5M2P, XXYAC-YM21GA2.1, ZNF619P1,
OR5BB1P, RP11-104H15.12, DUX4L31, MRM3P2, SALL4P5, RP11-561N12.8, CUBNP2, RP11-358N4.6, OR52S1P, AC093850.1, OR1E3, AC009518.3, PGLYRP4, DMRT3, ATP6V1G1P2, ZPBP, MUC22, CCDC54, RP11-366M4.6, RP11-118H4.3, LL22NC03-123E1.5, PIGPP2, DUX4L46, RP11-20D14.4, VN2R1P,
RPL26P34, HSFY3P, MTCO3P11, HMGB3P12, CTB-25J19.1, OR2M7, KLK9, RP11-206P5.2, OR10G1P, RP4-743O11.1, OR2B2, RP11-220H4.2, ZNF709, RP11-526I8.2, RP11-702L6.1, USP24P1, CDC27P1, RP11-1109M24.15, RP11-86K22.1, SEPTIN14P1, RPSAP71, RP11-638L3.4, AC009477.7, GOLGA8Q, UBTFL1,
APOBEC2, CTD-2545G14.2, FBXO39, GTF3AP5, C11orf98P1, OR2V1, TGIF2P1, RPS23P5, AC074117.13, RP11-453D16.1, RP5-1012F16.2, OR4D11, CDY19P, NPM1P28, RP11-296L22.7, ZNF736P5Y, NPS, OR11I1P, MTATP6P20, ZFYVE9P2, CTD-2122P11.1, AC006539.3, CTD-2126E3.5, OR2E1P, CTB-23I7.2,
PTPN2P1, RP11-500G9.1, RP11-111G20.3, AP000654.5, OR52N5, OR4F17, RP11-154P18.2, AP003385.2, RP11-614F17.1, RP11-444C12.1, TXNDC2, OR7G2, TRMT112P7, NATP, RPS3AP35, KRT18P36, EIF4EBP2P1, RP11-2H8.4, AC092570.4, OR8S1, SPAG11A, RP11-535N6.2, RPS6P16, DEFB112, CTD-2312P21.1
